# trans-Golgi network membrane

Organism: Homo sapiens
Source: Enrichr library Jensen COMPARTMENTS
Set type: proteins located in a subcellular compartment
Resource: http://compartments.jensenlab.org/

Genes (83):
- ARL1 (ARF like GTPase 1)
- ARFIP1 (ARF interacting protein 1)
- RAB9A (RAB9A, member RAS oncogene family)
- IGF2R (insulin like growth factor 2 receptor)
- RABEPK (Rab9 effector protein with kelch motifs)
- AP1M1 (adaptor related protein complex 1 subunit mu 1)
- HLA-DPB1 (major histocompatibility complex, class II, DP beta 1)
- SCYL2 (SCY1 like pseudokinase 2)
- SLC24A5 (solute carrier family 24 member 5)
- RIC1 (RIC1 partner of RAB6A GEF complex)
- MLANA (melan-A)
- AP1S2 (adaptor related protein complex 1 subunit sigma 2)
- SCAMP2 (secretory carrier membrane protein 2)
- LGR6 (leucine rich repeat containing G protein-coupled receptor 6)
- RAB6A (RAB6A, member RAS oncogene family)
- COG4 (component of oligomeric golgi complex 4)
- HLA-DRB5 (major histocompatibility complex, class II, DR beta 5)
- LLGL1 (LLGL scribble cell polarity complex component 1)
- AP4B1 (adaptor related protein complex 4 subunit beta 1)
- VPS51 (VPS51 subunit of GARP complex)
- CLVS1 (clavesin 1)
- COG2 (component of oligomeric golgi complex 2)
- ATG9A (autophagy related 9A)
- RGP1 (RGP1 partner of RAB6A GEF complex)
- VTI1A (vesicle transport through interaction with t-SNAREs 1A)
- AP4S1 (adaptor related protein complex 4 subunit sigma 1)
- RHOBTB3 (Rho related BTB domain containing 3)
- AP1G1 (adaptor related protein complex 1 subunit gamma 1)
- LGR5 (leucine rich repeat containing G protein-coupled receptor 5)
- ARFRP1 (ARF related protein 1)
- COG8 (component of oligomeric golgi complex 8)
- VPS52 (VPS52 subunit of GARP complex)
- RAB43 (RAB43, member RAS oncogene family)
- TGOLN2 (trans-golgi network protein 2)
- AP1S3 (adaptor related protein complex 1 subunit sigma 3)
- ARFIP2 (ARF interacting protein 2)
- SYS1 (SYS1 golgi trafficking protein)
- AP1B1 (adaptor related protein complex 1 subunit beta 1)
- VAMP3 (vesicle associated membrane protein 3)
- USP6NL (USP6 N-terminal like)
- COG1 (component of oligomeric golgi complex 1)
- VPS53 (VPS53 subunit of GARP complex)
- SCAMP5 (secretory carrier membrane protein 5)
- HLA-DPA1 (major histocompatibility complex, class II, DP alpha 1)
- HLA-DRA (major histocompatibility complex, class II, DR alpha)
- VAMP4 (vesicle associated membrane protein 4)
- COG3 (component of oligomeric golgi complex 3)
- AP4M1 (adaptor related protein complex 4 subunit mu 1)
- GGA1 (golgi associated, gamma adaptin ear containing, ARF binding protein 1)
- MARCHF1 (membrane associated ring-CH-type finger 1)
- TMEM79 (transmembrane protein 79)
- ATP7B (ATPase copper transporting beta)
- APP (amyloid beta precursor protein)
- KIF13A (kinesin family member 13A)
- GCC2 (GRIP and coiled-coil domain containing 2)
- STX6 (syntaxin 6)
- CD74 (CD74 molecule)
- PLPP3 (phospholipid phosphatase 3)
- HLA-DRB1 (major histocompatibility complex, class II, DR beta 1)
- CALN1 (calneuron 1)
- FURIN (furin, paired basic amino acid cleaving enzyme)
- AP4E1 (adaptor related protein complex 4 subunit epsilon 1)
- AP1S1 (adaptor related protein complex 1 subunit sigma 1)
- CABP7 (calcium binding protein 7)
- HLA-DQA2 (major histocompatibility complex, class II, DQ alpha 2)
- CLIP3 (CAP-Gly domain containing linker protein 3)
- STX10 (syntaxin 10)
- CLTA (clathrin light chain A)
- GNAS (GNAS complex locus)
- CLVS2 (clavesin 2)
- RAB31 (RAB31, member RAS oncogene family)
- BOK (BCL2 family apoptosis regulator BOK)
- M6PR (mannose-6-phosphate receptor, cation dependent)
- COG7 (component of oligomeric golgi complex 7)
- CLTC (clathrin heavy chain)
- AP1M2 (adaptor related protein complex 1 subunit mu 2)
- COG5 (component of oligomeric golgi complex 5)
- TMEM165 (transmembrane protein 165)
- VPS54 (VPS54 subunit of GARP complex)
- GOLPH3L (golgi phosphoprotein 3 like)
- SLC30A6 (solute carrier family 30 member 6)
- MMP24 (matrix metallopeptidase 24)
- COG6 (component of oligomeric golgi complex 6)
